# DMBX1 (diencephalon/mesencephalon homeobox 1)

Organism: Homo sapiens
Source: ChEA3 tissue library, all tissues
Content: genes co-expressed with the factor in samples of this tissue

Co-expressed genes (300):
GEMIN2, TRMT112P3, LMO1, MTCYBP7, NBEAL1, KLHL35, PSMD12P1, CTD-2643K12.1, PCBD2, RPL31, SRARP, RPL7, TCF23, P2RX3, AP006285.1, AP006285.2, OLA1P2, SH2D6, YWHAEP7, ADGRV1, FOXB1, AKAP10, DUX4L18, CCNB3P1, RP11-551L14.4,
PRMT8, CHCHD3, ZNF500, RP11-1212A22.4, FAM161A, ZNF99, CYCSP35, ZNF713, TMEM256, USHBP1, AP4S1, DSN1, TUT4, NBDY, RP11-583F2.1, SIGLEC8, CRYBB2P1, RP11-402K9.1, ZBTB8B, UBBP3, DCX, RP11-74M13.4, ATP5MC2, RP1-34L19.1, NKAP,
RPAIN, UBBP4, RPS11P7, RP11-307A17.2, HSCB, PDE6A, LRRC36, SMIM31, PPP1R21, TRMT10B, U2AF1L4, C2orf81, ZNF738, ZNF791, POU3F1, CFAP97D1, ATP5MJ, TLCD3B, NTPCR, HCAR1, RNFT2, RP11-480I12.9, ARHGAP28, HSPE1P10, CTD-2206N4.4,
PNLIPP1, ZNF320, OLA1P3, SERF1B, NPIPA8, RP11-111F16.2, ZNF385C, ZNF567, PCDHA10, AL354828.2, SEC14L6, C2orf92, NKX2-2, TATDN3, ZNF382, CTC-281F24.3, TSSC2, TIMM23B, LDAF1, ANAPC15, FAM153CP, ZNF684, RP3-428A13.1, SLC9B1, AC009413.2,
MDS2, CYP3A43, OBSCN-AS1, ZNF665, NYAP2, AMZ2P2, RDH13, ZNF714, CATSPERB, RPS6P20, CNR2, KCNG4, TFAP4, CHRNB4, RP11-455G16.1, PCDHGA8, PPP5D1P, TMC2, RP5-1000K24.2, KCNA7, ZNF726, RPS11P5, RPS14, IZUMO2, CLDN19,
RAD51D, C1orf167, RPL41, OR7D2, ATP6AP1L, OPRD1, MYCBPAP, RP1L1, ZNF736P9Y, CACNA1F, AC074019.2, SDHAF4, RP11-515E23.1, DYNC2LI1, CLCN2, EXOC3L2, TXN2, RP11-646I6.3, CATSPER2, AAMDC, UBE3D, TRAPPC2, MAP3K9, LYRM7, HMGN2P4,
RP11-1016B18.1, NDUFA13, ABHD1, TMEM213, SLC36A2, SLC19A4P, ZNF527, ANAPC11, RP11-382D8.5, SNRPD2, F2RL3, ZNF793, CATSPERG, SIGLEC11, RP11-153M7.3, MORN3, ASB18, TRIM72, RP11-266L9.1, GUSBP3, GUSBP5, YWHAQP5, KB-1980E6.2, FAM227A, PCDHGA1,
RP11-77H9.1, TSLIG3C, TRIM73, ZNF835, ZNG1F, ZC3H12D, MND1, SPDYE9, AMD1P4, DUXAP7, BSND, FOXL2NB, AC010287.1, RPL9, FBXO27, KCTD19, CLLU1, IMMP1L, ZDHHC15, CYP27C1, DOCK8-AS1, ETFB, APOC1P1, PCLAF, CTCFL,
ZNF431, NDUFA2, FAR2P1, LINC02210, RILPL1, UNGP1, RP11-169L17.3, NOS1, RPLP1, ZNF785, FAM221A, AF111168.1, GRM6, AL354828.1, CLEC4C, IL40, DLEU1, PKD1L2, SLC30A2, RP11-166B2.1, RP11-193H5.2, SLC7A4, HMGB1P8, STOML1, DAND5,
CRPPA, PAAF1, GK5, AC013474.4, NIM1K, TMEM68, LCN12, PHPT1, RP11-229P13.2, RP4-635E18.9, ATP1A4, SOX4, RFX2, CTR9, RP11-849H4.2, LSM6P2, LRMDA, UBE2Q2P2, FBXW12, RP11-347C12.3, INSL6, SLC52A1, C1orf174, HSP90B3P, ABCB10P3,
GABPB2, NMNAT1, CTD-2547L16.3, C1QTNF7, FAM229B, VENTX, PRKRIP1, RP11-1023L17.1, NPFFR1, CFAP92, GTF2IRD2, SPATA6L, AL645728.1, PIAS2, SLC26A8, ZNF90P3, ARL4A, GSTT4, RP4-613B23.5, ABC7-42404400C24.1, CAPS2, CABP4, HDIP1, SEM1, RP11-44F14.1,
HAMP, RP11-196G11.1, MTF2, FBXL20, FAM9B, MRPS17P1, PPIL3, NICN1, SLC1A6, COMMD6, CARD14, SCHIP1, C9orf85, PABPC1P11, FBXO48, RP11-617J18.1, STAG3L5P, ADGRD2, MTND4P30, SAG, PIGF, P2RX5-TAX1BP3, SLIRP-OT1, ARSG, CTD-3105H18.18
